Organism: Mus musculus
Source: miEAA, miRBase Seed family mature

microRNAs (1):
mmu-miR-9768-3p

microRNA set: CUGCCUU
